Organism: Homo sapiens
Source: Harmonizome dataset TargetScan Predicted Conserved microRNA Targets
Set type: microRNA
Association: target gene-microRNA associations predicted using conserved miRNA seed sequences
Measurement: association by computational motif search

Genes (1513):
KCNA2 SEL1L3 HOOK1 HSPA1A DNAH10 IGFBP3 CUX1 ARHGEF9 POU3F1 CMPK1 AP3S1 ABRA MAP3K1 IKZF4 VEZF1 FILIP1L SLMAP CCSER2 PLPPR4 TXLNG CAPN12 COG2 SASH1 ST3GAL6 PIP5K1B
ATRN SELENOK PLAC8 RABGEF1 PLD3 CASD1 SAMD8 DDHD2 AP3M1 ADORA3 SLC8A1 PPP1R12B DNAAF9 CAP2 HYCC1 CCPG1 MYRF C1orf52 RACGAP1 GJA9 GPR4 PTPRE RBM47 ARHGAP18 PELI1
DUSP8 ADGRL2 RAP1B DCAF12L1 USH2A STAG2 INTS6 GNAQ ZNF555 COX20 ZNF280D IL5 SRP9 NADK GRIA4 MAP4 FBXL20 DHX15 MAMDC2 CPM STARD4 PRTG PAX3 RTN4 ADRB2
DNAJC5G ATP6V1A ARMC10 SUMO3 CCDC175 HEMK2 ZNF146 MTFR1 MANEA ARIH1 ALG13 SETD7 INTS2 UBE2I LYRM9 PXDC1 METAP2 LIMCH1 RFX7 PACRGL TP53INP1 PON3 NKX2-4 CACNG2 AASDHPPT
USP42 YIPF4 RASA1 HS6ST3 OSBP2 EGR3 ZCCHC14 FZD8 NEFL CDK19 FGFR2 SLC16A9 CDH6 ING3 USP12 IGSF3 H3-5 MRPS23 SLC5A3 GFPT1 DSG3 DEUP1 YTHDC1 GAS7 ABHD13
ITCH BCOR MIA2 KLHL5 SLC13A3 H3-3B H3-3A MRPL47 AMFR COL5A1 RAVER1 LATS1 IQCK RAB18 CCIN RMND5A SLC2A4 PTPN14 MARS2 HKDC1 FOXP1 TAF1 THEM5 HMGB1 IRX5
TUSC3 GNPTG TRA2B MEF2A EDEM3 ELAVL2 MEX3C GABARAPL2 ALG10B SH3BP4 BTBD3 DHX40 PLCE1 SESTD1 BHLHE40 RAI2 ZNF207 PPM1D EIF4H PPP3CB RGS4 YBX3 SP100 EGLN3 THSD4
STX3 RET PJA2 FAR1 MVB12B TBC1D12 PEDS1-UBE2V1 SPECC1L UBE2V1 GLCE RNF169 ECT2 SRPX2 VPS4B CPNE5 KCNG3 BMPR2 CTSS OAZ2 TWF1 DDX5 PRR5L POLI KMT2A SPOCK1
ANGPT2 MIER1 SNIP1 MPDZ FAM133B OXSR1 MYO5A DKK1 EEA1 HSD17B13 ATP2C1 SYNM MR1 CTF1 SEZ6L2 MIPOL1 TET3 FNDC3A AAMP PDZD2 DDX42 TENT5A LRRC8D SLC6A1 ANKHD1
BDP1 ESCO2 KDM1B BHMT CHRNA1 CANX C10orf95 ATP8B4 ATXN7L1 TSGA10 NCSTN CLDN5 CUL1 CNGA3 ATP6V1G1 MOSPD1 NLGN2 FCHO2 GRIA3 SGIP1 EEF1AKMT2 TWIST1 ZC4H2 ZBTB10 CYLC2
CNNM1 FAM13C NSD2 CEP120 FBN1 MAP3K20 TXNDC11 ANKRD17 TAOK3 OSBPL6 SAP30L WDR89 FGD6 PKNOX2 LCA5 SYVN1 CHMP7 ANAPC1 ANAPC7 VAV3 EMP1 STK10 CEP350 TBC1D23 HRAS
IRX2 OSMR PBDC1 DNAJA3 RAB14 ADO SKIDA1 ADAMTS4 TLE1 FANCM PATL1 HTR2C AREG EMC8 CCDC71L COL15A1 ETNK1 PER2 UBE2A NXPH2 CDK1 TSPAN6 CNEP1R1 INTS10 MRPL17
HSPA13 RAD51D SMIM29 ANPEP MSL1 BDNF ATG16L1 ATXN7 LSM1 RPAP3 MPRIP PTPRM ZFP3 HNF1B RNF182 POU4F1 WAPL IER3IP1 SYNE2 RAB40C ERICH3 EPN3 ALG11 ACAP2 GALK2
SP8 PRPF40A TOB1 MSC SEMA4C PHF13 PRRC1 CHMP4C SYT9 EPHA1 TSLIG2 PHF3 TMEFF2 TAF4 PAQR3 STARD13 JMJD1C GTPBP10 TOP2A DHX35 ZBTB34 DBF4 PCDH7 B3GALT2 FBXO5
ATXN2 FGD4 WRAP73 ITFG1 CEP135 RBM41 FKBP6 RBM25 ST6GAL2 SMAD7 NDC1 SFMBT2 ACVR1B NECTIN4 UPRT FOXD3 RRAGB EIF4A3 CNOT8 BCKDHB ABHD10 C6orf136 TMEM60 MYF6 AFG3L2
CKAP2L NPEPPS NUMA1 PLXNA1 PPP1R9A NEXN HLX POLR2B THSD7A FAM107A SNUPN KHDC4 IFNGR2 BTG1 SLC17A5 CITED1 WDR19 TMEM33 PRUNE2 DLX1 NFKB1 SFSWAP NEUROG1 MPZL2 LY75
ALAD MCRS1 KIF1B ZFX SPAG1 FAM181A CHD2 HYCC2 USP13 FRA10AC1 SNTB2 SLC30A5 DDR1 GPR158 PTX3 NR3C1 BCAR3 NUSAP1 ABCC8 ATP13A3 TENT2 ZBTB11 SORL1 SYT13 BRIX1
TUBGCP3 BOC RSRC2 NCOA3 ZNF148 STAT5B CBX4 KLF3 REV1 LRIG2 SCAI TBC1D22B SAV1 SCARB2 NHP2 RBBP5 ZBTB18 NIPA1 RTF1 CNOT7 SANBR SOCS6 TTK PTPN13 UNC5A
EGR2 EMX2 FHDC1 DLL1 KANSL1 HMX2 NKTR CPSF6 SEMA5A SELENOI EP400 CD160 LIPE POLR2F CDK7 OXR1 MTSS1 WBP11 FOXN3 UNC50 N4BP2L2 PPIH AHCTF1 HEG1 BRD2
PWWP2A RORA PDCD10 AK2 USP32 NOVA1 CILP EMSY EIF2AK3 KIT WIPF3 VCPIP1 DLGAP1 SPAST CD24 TXNL1 MOB1B SH3GLB1 HOOK3 TMEM132D TBK1 TM9SF4 CLK4 SQLE HSPE1
VLDLR SLC39A13 BMP6 ITGB3BP ELK1 PNRC1 TTN FAM3C TMF1 GCLM RC3H1 CD47 ADGRB3 TMEM41B STYX SF3B2 STMN2 PDS5B PANK1 CHST1 HOXA13 VPS13B LMX1B CYTH3 TRAPPC11
MRPS26 GOLT1B NHS SETD1B DZIP1 PRDM12 CALN1 EDEM1 PPP1R1B CRY1 SORT1 E2F3 GABRB2 ZIC1 TOX PAN3 TMOD3 RAPGEF6 ANP32B SLC6A14 HDAC9 NAV2 PAPPA RETREG2 FMN1
KCNJ4 AREL1 ANOS1 ARGLU1 GPR87 PCNA DOCK10 NEGR1 TBC1D14 ZFP69 ZNF644 PIKFYVE H1-0 DRC7 HERC4 LRP6 KDM2A SST WDR44 EHF APC MAU2 RAP1GAP2 PEAK1 FZD6
RAPGEF4 ZNF217 HUNK PAIP1 GRM2 AFTPH UBE2B ATP8B1 CSNK1D LBH ATP1B3 CCDC61 ACVR1C C1orf115 SEMA6D DNM1L MBD5 IRF4 PCDH11X PCDH11Y TGIF2 USP15 SFRP2 LMOD3 ZC3H6
DENND4B KCNH5 CACNG7 TENM1 CLEC16A DOCK3 HEATR1 RNF216 GPSM2 USP6 KCNA1 CDH13 PAXBP1 PRKD3 PAG1 TMEM181 GNPTAB ANGPTL1 MMP15 VASH2 GOPC CBL PLXNA2 PLXNA4 CSNK2A1
BACH1 SNAP23 ARHGAP32 PACS2 PARP6 SOX4 ZRANB2 RALGDS FAM43B CREB3L1 CLDN22 FRY ZNF830 PCDH20 MGA MTM1 SPATA13 CLYBL PHAF1 KLF5 ARHGAP23 DACT3 FUT9 RBM12B POLR1C
FST ATMIN ANKRD11 BACH2 ANKRD34B LRRC58 TBX18 RBBP6 HNF4G UCK2 PTPRB VIP ARF1 BCL10 GOLPH3 PPM1E ITPR1 TOX3 C9orf78 ANTXR1 LMOD2 FJX1 SECISBP2L FZD2 PDE10A
MED4 FOXJ3 PLK4 SON SMARCAD1 KLF15 ELOA PIM2 THBS2 ZNF608 RGMB RALGAPB CALM1 DENND2B SYT4 PCNX1 PPP1R26 ZFHX4 BLOC1S6 SLC38A1 KATNBL1 USP6NL MAML1 APBB2 NOL4L
GAB1 TASP1 ZNF367 C5orf15 TSN SPTLC2 AGPAT5 GRIK3 COL12A1 DKK2 TOMM70 DSG2 TEC BICDL1 PTPRT GLI3 COPA DUSP6 ABL2 FBXO32 MTCL2 PIP4P1 MDFI SPATA6L KREMEN1
CPNE3 GCLC HDX GAPVD1 ARID4A OPCML DLC1 ID4 POR EFNB1 SSX2IP SPRED2 WASHC4 MXD1 C8orf44-SGK3 RFTN2 SGK3 UBE2V2 ARID3A TAB3 PLEKHA1 NLK HSPA5 NEDD4 HOXC11
CDC42EP3 ADIPOR2 ACTR3B ZCCHC10 SLC45A1 ARHGAP42 PKD2 FBXL3 KPNA4 CBFA2T2 USP37 QSER1 OGFOD3 ILKAP TASOR2 FBXO3 AFAP1 VDR MADD OCLN ASB7 USP47 ASXL2 RBM22 SCN9A
RFC1 MAN1A2 SMAD9 NPAT ZKSCAN1 ARL6IP1 FOXO3 LGI1 GCC2 CYLD RALGAPA2 DENND5B KALRN FLT3 SRC NDUFS3 FBXW11 GLI2 GRID1 MEIS1 POU4F2 RAPGEF5 SLC25A32 STOM BAHCC1
USF3 GRTP1 RFX4 DNAJB14 RABL3 FAM53B GSK3B GALNT18 KCTD4 ST8SIA4 DSCAM MYSM1 B3GNT1 CSNK1E SENP6 LCOR TLX3 VSTM2L CHAMP1 PARP8 ATP13A1 C2CD5 ADGRL4 IFFO2 FXR1
KIAA1217 AHDC1 PHLDA1 SKP1 SLC44A1 SLC35B4 NAA16 MARCKSL1 NF1 RCOR3 GREB1 SEMA3A EXPH5 ZMYM2 BCL6 EFCAB14 HPSE2 HDAC5 REV3L ZHX1 PDGFRA DNAJC21 XYLT1 TFDP2 DUOXA2
NDFIP1 DDX55 NET1 SPTSSB RNF139 ABCG5 PPP4R3B NUDT3 MLLT10 KLF12 PTPRU PRRG1 RUNX2 VPS33B ANO4 RPS10-NUDT3 MYLK2 TRIM9 BCL2L11 MAPK4 IREB2 SLITRK2 NPR2 CENPF RAB12
SNX9 TENT4A WNT1 LRP8 CDCA7 RNF122 AEBP2 CBX3 POLR3A NRARP RORB WDR74 WDFY3 SH2D3C SLC24A4 PTBP3 KCTD8 MED1 TET1 RHEB LGR4 B3GALNT2 UBE2K MARCHF6 PPARGC1B
WDR81 JAG1 ATP6AP2 SHPRH RAD17 GRAMD4 ITGA2 ADRA2A CYTH1 TBX2 CCDC184 MAMLD1 DCAF5 MRPS18B PEDS1 MCTP1 ARID5B MCMBP SACM1L APC2 GPATCH8 NUP58 CLSTN1 CAPN2 TMOD4
VPS13D ANKS1A AP1S1 IP6K3 MYOD1 DLG2 ZNF292 SASS6 BMP7 POLRMT PNISR UNC13A NLN PPP1R17 SIPA1 PHF23 FAM135B FIS1 AUTS2 HDAC4 RECK IPO7 PDE5A ATP2A2 MBTPS2
EIF4G3 PMF1 CACNA1C SIX1 SLC22A15 ACSL5 ZNF655 GLDC ZNF248 MSL2 NAV3 PEX11B GABRG2 IRX1 WAC KIF22 RAB24 KDM6A CSMD2 RALGAPA1 CPNE8 NR1H4 RAB11FIP1 RAB11FIP4 DDX3X
SYNGAP1 MEGF11 KLHL42 UBQLN4 CREB5 LPL TENM4 TUSC2 SLBP DNAJC6 NOTCH1 SCUBE1 WDR43 ZNRF3 BCL6B CSNK1G3 ZC3H4 ANK3 NCK1 MEF2C NFE2L2 SF3B3 CNOT1 POLD2 RSBN1L
SATB1 HOXA11 SMU1 LSM8 FANCA POGK GATAD1 COL9A2 NUP153 SORCS3 ARHGAP24 TMCC3 TRIM23 KAZN BMP3 TLK1 ARHGEF11 OLIG3 CPT1A APLN FMNL2 AKAP1 SMCHD1 GAREM1 ZMYND8
YTHDF3 CSF3 WDR13 TEAD1 TFAP2B PHC2 B4GALT5 CCNY CCNO DNAJB1 TET2 LBR ST8SIA3 FOXD2 AUNIP VSX2 FBXO25 VCAN SYT1 N4BP2L1 RAPGEF2 TNKS2 TTC17 KIF3C FZD1
GORASP2 C11orf87 CRLS1 SIX4 LSM14A TLE3 KCNAB2 GABBR1 DLX2 CHSY1 SHOC2 KIF21A ESYT2 PTBP1 CELSR2 ATXN7L3B MED12L TCF4 KDM5A C1orf21 TMEM240 ARID2 ZIC3 FAS MAGI2
LNPK PHAX SYNGR2 AKIRIN2 PTPRZ1 FZD3 NCAM1 PTPN6 SBK1 RHOU FGF9 EPC2 PKP4 SOX6 GOLGA1 ERBB4 EPM2AIP1 ZFP1 ITPR2 DOK4 NUP35 SLC1A1 CNIH3 VGF HK2
SHISA8 HPN PBX3 KAT8 PCDH9 SLC20A2 DICER1 LMO7 RGS7BP ROBO1 ADAMTS5 HABP4 CPED1 TMEM9B PAM ZNF532 JAM3 LYPD6 NPR3 KRT74 TTLL1 RAB2B USP53 KMT2C DMAP1
ATXN7L3 SLC6A2 RELL1 AFDN IDH3A FYN TMEM170B EMB SPIRE1 PTAR1 WDHD1 PRSS27 DTNA PKN2 WASF3 CELF4 LRRTM4 E2F7 ZNF740 PTPRD RERE PDE1B RCAN1 CFAP44 NRIP1
RAB22A AMIGO2 BRD3 PALM2AKAP2 SLC16A1 SUZ12 RUNX1 NR1D2 SPRYD4 CHIC1 NRCAM TRAK2 CTCF JAK2 MAPK14 INCENP ANKRD40 NCOR1 GIGYF1 GAS6 WIPF2 WNT16 TRMT9B DUSP4 BNC2
CEP85L SORBS1 RNGTT MEAF6 SPRED1 SDC3 KDM5B DENND4C TTC9 GPR107 TGFB2 ATG13 TANC1 PTPRK ZSWIM5 PPME1 ZIC2 DLGAP2 SLC71A2 FLT1 MAST3 SHB NDST3 CEP68 NKX2-2
BRSK1 SLC12A5 SASH3 UBN2 NCOA1 LIN54 GPRC5A PDE8B HOXB5 EN2 ETV1 TGFBR1 MAP7D1 SEMA6A STK24 CCNL2 CNR1 ANKRD50 BAP1 NFATC1 TMEM107 TFAP2A PIK3C2A MYCN CACNG6
AXIN1 STC2 PDLIM4 BTK CAPN15 AGK SIN3A SCRT2 TBX3 TMEM260 RAB6A ZNF275 OSBPL9 ADCYAP1R1 UACA TSPAN3 TRAPPC8 FOXM1 ARPP19 TBC1D20 JUN IL2RA MAF TMEM196 ADCY9
ZDHHC21 OPRK1 TRERF1 TFAP2C NDFIP2 LRATD2 SHE PCDH1 ATP1B1 CELF5 TRPS1 CERT1 L1CAM RLIM TMEM106B NFIB NR1D1 SLC4A7 FGF12 EFNB2 LFNG PDE7B CCDC88A ARHGEF3 NKX2-1
PPM1H DPY19L3 SEMA4F RBM27 ZNF362 DDX6 NR4A1 ALCAM PNRC2 VAMP2 SNTB1 MED13 FBRSL1 ENAH ZFP14 TRAPPC10 CGGBP1 GSK3A ATG14 PPP1R9B CCNG2 PRRT1 FAM107B NEBL SCN1A
RAB5A ZBED4 KIAA1549L CALCRL APPL1 SCN3A ICA1L AGFG1 PAX5 ZBTB14 BCL11B EPHA8 NUS1 ODAD3 IFT54 CDC14B GK ST8SIA1 FBXL17 CNOT6L ANKRD12 ZZEF1 CASKIN2 HIVEP2 THBS1
RAB31 STX12 SPRY3 PHACTR2 TSPAN14 KCTD10 MTCP1 ENOX2 KLHL4 SNN CACNB2 LRCH1 TRIM33 MBD2 IRF1 SAMD12 YPEL2 EIF4E ADGRL1 ANP32A SKI TMEM182 RUFY3 LAMC1 BRWD3
FAM234B GPAT4 ANKRD44 MSI1 KLHL28 KLHL31 SNRK HS2ST1 FAM20B APBA1 VPS39 CEP44 ZNF236 ARHGEF7 PIGK TENT4B IDE SOCS5 SPPL3 NUCKS1 MARK4 DCX UBA6 CREB3L2 PHF2
DRD2 NMT2 ZNF704 INSR TRIQK DACH1 SRSF1 PODXL SLC9A8 PGRMC2 CCND2 RIC1 TIAL1 EDNRB CPD PURB SBF1 BSN EFNA2 KIAA1671 SCN2A SERTAD2 CDS1 SLC2A1 PIP5K1C
MAP3K2 ZFAND5 EVI5 SINHCAF KITLG GK5 SSR1 SPRY4 MTDH NR3C2 ARHGAP5 PRRC2B RFFL DCP2 DCTN5 MARCKS FNIP1 KCNJ2 CDKN2B SEMA6B MYT1 ATP2B2 SYT11 DENND11 SLC23A2
GPAM IPO5 SLC7A6 EPHA7 RAB5B JAKMIP3 ZMIZ1 UBL3 ARHGAP26 NUFIP2 PEG3 TSHZ2 SBNO1 CELF3 DNM3 CCNT2 DIP2B YIPF6 EEIG2 A1CF SLF2 CALM3 AFF2 ZBTB8A ACVR2B
MPP7 MYO10 QKI RSBN1 MBNL3 TAOK1 BCL9L BTBD7 PHC3 EIF5A2 CACNA1E ZDHHC2 AAK1 GRB2 DGKB DCUN1D5 SPOCK2 VTI1A CAMTA1 LIN28A MAFB RBM33 LARP4B NUDT4 PSD3
TNRC6B USP45 PHF14 TMOD2 GJC1 SNX30 MEF2D ZMAT3 TRIM67 POU2F1 RAB3B SLC1A2 ADCY1 CTSV LPGAT1 BACE1 ZC3H12C HIPK2 SRRM4 PAX7 MTMR3 WNK3 RICTOR IKZF1 ZBTB38
GPR26 SYT2 SYNCRIP CAMSAP1 FEM1C PTGR3 CLMN RGS5 STAMBP MCTP2 TMED10 SP3 HAPLN1

Gene set: hsa-miR-4699-3p
Link: http://www.targetscan.org/cgi-bin/targetscan/vert_70/targetscan.cgi?mirg=hsa-miR-4699-3p
